Organism: Homo sapiens
Source: KEA3, GTEx.coexp library
Content: genes co-expressed with the kinase across GTEx samples

Co-expressed genes (300):
AASDHPPT, ABI2, ACTR3B, ADGRB2, ADGRB3, AJAP1, AK5, AKAP11, AKAP5, ANKRD34B, ANKRD34C-AS1, ANKRD63, ANKS1B, ANO3, AP1S1, APBA1, ARF3, ARHGEF9, ARNT2, ARPP19, ARPP21, ASPNAT, ASTN1, ATL1, ATP2B1,
ATP2B1-AS1, ATP6V1H, ATP9A, B3GALT5-AS1, BAIAP2-DT, BCR, BEX2, BEX4, BRINP1, BTBD10, BTBD9, C1QTNF4, C2orf80, C4orf50, CACNA1E, CACNG3, CACNG4, CADM2, CALM1, CALM3, CAMK1D, CAMK1G, CAMKV, CASKIN1, CDH4,
CDH8, CDH9, CDK5, CDK5R1, CDK5R2, CELF2-DT, CELF4, CELF5, CEP15, CFAP20DC-AS1, CGREF1, CHN1, CHRM1, CHRNB2, CIT, CLVS1, CNKSR2, CNMD, CPE, CPNE6, CRACDL, CSMD2, CSMD3, CSPG5, CSRNP3,
CTXN1, CXXC4-AS1, CYP46A1, DACH2, DCLK2, DCTN1-AS1, DCX, DGKB, DLG2, DLG4, DLGAP2, DLGAP3, DLX6, DPF1, DRD1, DRD3, EFNB3, EFR3B, ELMOD1, EPB41L1, EPHX4, FAIM2, FAM171A1, FAM171B, FBXL16,
FGF13, FKBP1B, FOXG1, FRMPD4, FRRS1L, GABBR1, GABRA2, GABRA4, GABRA5, GABRB3, GAD1, GAD2, GDAP1, GLRB, GNAL, GNAO1, GNG7, GPC5, GPR12, GPR149, GPR158-AS1, GPR27, GPR52, GPR6, GRIA2,
GRIA3, GRIN2B, GRM3, GRM5, GRM7, HCN2, HPCA, HPCAL4, HRH3, HS3ST5, HTR1D, HTR2C, HTR6, ICAM5, IDS, INHBA-AS1, INSYN2A, ITFG1, JAKMIP1, JPH3, JPH4, KBTBD11, KCNA4, KCNF1, KCNH4,
KCNIP1, KCNIP4, KCNK4, KCNQ3, KCTD17, KCTD4, KHDRBS2, KIAA0319, KIF3C, KIRREL3, KLF16, KLHL2, LAMP5, LANCL2, LGI1, LINC00290, LINC01122, LINC01250, LINC01551, LINC01616, LINC02346, LINC02525, LMF1, LMTK3, LRRC4C,
LRRC7, LRRN1, LRRTM1, LRRTM2, LRRTM3, LRTM2, LSAMP, MAGEE1, MAP2, MAP7D2, MIR9-2HG, MYT1L, MZT1, NCAM2, NCAN, NCDN, NDST3, NECAB1, NECAB2, NETO1, NETO2, NGEF, NIM1K, NRSN1, NSF,
NSG2, OBSCN-AS1, OMG, OPRK1, OTOF, PCDH10, PCDH8, PCDHGC5, PCP4, PCYT1B, PDE1B, PDPK1, PDYN, PHYHIP, PIANP, PLCB1, PLPPR1, PLPPR3, PLPPR4, PLPPR5, PNMA2, POU3F4, PPFIA2, PPP1R16B, PPP1R1B,
PPP2R2B, PPP2R2C, PPP3CA, PPP3R1, PPP4R4, PREPL, PRKACB, PRKCB, PRKCG, PRMT8, PSD, PTPN5, PTPRN2, RAB40B, RAB6A, RAPGEF4-AS1, RASGEF1A, RESP18, RGS14, RGS20, RGS7, RIMS4, RPRML, RTN3, SCAMP1,
SCN2B, SCN3A, SEPTIN3, SEPTIN5, SEZ6, SH2D5, SHISA7, SHISA9, SIPA1L1, SLC1A2, SLC25A23, SLC32A1, SLC4A10, SLC9A6, SLITRK5, SMIM45, SNN, SNTG1, SNX32, SORCS3, SOWAHA, SOX1-OT, SP9, SPRYD3, ST8SIA3,
STK32C, SYN2, SYNJ1, SYNPR, SYT11, SYT5, TAGLN3, THRA, TMBIM7P, TMEFF1, TMEM132B, TMEM158, TMEM271, TSPAN7, TSPYL1, TSPYL4, TUNAR, UBQLN2, VSTM2A, VSTM2A-OT1, VSTM2B, WASF1, WNT10B, WNT8A, YJEFN3

Kinase: MAPK1 (mitogen-activated protein kinase 1)
